Organism: Danio rerio
Source: Alliance of Genome Resources disease annotations
Evidence codes: IEA electronic annotation

Associated genes (1):
- gm2a (ganglioside GM2 activator): implicated via orthology, IEA based on GM2A (Hsa), Gm2a (Mmu)

Disease: GM2 gangliosidosis, AB variant
A GM2 gangliosidosis that is characterized by normal hexosaminidase A (HEXA) and hexosaminidase B (HEXB) but the inability to form a functional GM2 activator complex.
Identifier: DOID:4795
Synonyms: Activator Deficiency GM2 Gangliosidosis; Activator Deficient Tay Sachs Disease; Activator-Deficient Tay-Sachs Diseases; Gangliosidosis GM2, Type AB; GM2 Activator Deficiencies; GM2 activator deficiency
Parent terms: is a Tay-Sachs disease
